Ganglioside GD3 (d18:1/26:1(17Z))
Homo sapiens, Harmonizome dataset HMDB Metabolites of Enzymes

Link: http://www.hmdb.ca/metabolites/HMDB04918
Set type: metabolite
Association: protein-metabolite associations by manual literature curation
Measurement: association by literature curation

Genes (40):
PLEKHA8P1 PIGS PIGZ CD1E CPTP GBGT1 PIGV PIGX PIGP PIGC B3GALT5 CD1A PIGF CD1D PLEKHA8 NPC2 PIGW GPAA1 PIGA PIGK PIGY GLTPD2 LBP PIGM B4GALNT1
PIGT PIGQ PIGU GLTP CD1B PIGO PIGN PIGG PIGH CD1C B3GNT5 GBA2 GM2A PIGL PIGB
